# insulin-like growth factor receptor binding

Organism: Xenopus laevis
Source: Gene Ontology annotations
Aspect: molecular function
Evidence codes: ISS sequence or structural similarity

Binding to an insulin-like growth factor receptor.

Genes annotated directly (3):
- irs1.L (insulin receptor substrate 1 L homeolog): enables, ISS
- irs4.S (insulin receptor substrate 4 S homeolog): enables, ISS
- pik3r1.S (phosphoinositide-3-kinase regulatory subunit 1 S homeolog): enables, ISS

Identifier: GO:0005159
Synonyms: IGF receptor binding
Parent terms: is a signaling receptor binding
